Organism: Gallus gallus
Source: Gene Ontology annotations
Aspect: molecular function
Evidence codes: IBA biological aspect of ancestor; IEA electronic annotation

Genes annotated directly (1):
- RIMKLB (ribosomal modification protein rimK like family member B): enables, IBA; IEA

GO term: citrate-L-glutamate ligase activity
Catalysis of the reaction: ATP + citrate + L-glutamate = ADP + phosphate + beta-citryl-L-glutamate.
Identifier: GO:0072591
Parent terms: is a ligase activity, forming carbon-nitrogen bonds
